Organism: Homo sapiens
Source: Rat Genome Database disease ontology annotations
Evidence codes: ISO sequence orthology

Genes annotated directly (3):
- CXCL11 (C-X-C motif chemokine ligand 11): disease progression, ISO PMID:21124994
- CXCL10 (C-X-C motif chemokine ligand 10): disease progression, ISO PMID:21124994
- CXCL9 (C-X-C motif chemokine ligand 9): disease progression, ISO PMID:21124994

Disease: inhalation anthrax
An anthrax disease that results in infection located in lung lymph nodes brought on by breathing in the spores of the bacteria Bacillus anthracis. The first symptoms of inhalation anthrax are like cold or flu symptoms and can include a sore throat, mild fever and muscle aches. Later symptoms include cough, chest discomfort, shortness of breath, tiredness and muscle aches.
Identifier: DOID:0050160
Synonyms: pulmonary anthrax; respiratory anthrax; wool-sorters' disease; woolsorters' disease
Parent terms: is a anthrax disease
